regulation of adaptive immune response
Homo sapiens, miEAA, miRPathDB GO Biological process mature

microRNAs (5):
hsa-miR-187-3p, hsa-miR-21-5p, hsa-miR-503-3p, hsa-miR-223-3p, hsa-miR-146a-5p
